Gene list: 2-aminodiphenyl
Species: Homo sapiens
Database: Harmonizome dataset CTD Gene-Chemical Interactions
Link: http://ctdbase.org/detail.go?type=chem&acc=C014970
Set type: chemical
Association: gene-chemical associations by manual literature curation
Measurement: association by literature curation

Genes (9):
AR, ATF2, CYBA, JUN, MAP2K1, MAPK1, MAPK3, OGG1, PTGS2
